Organism: Gallus gallus
Source: Gene Ontology annotations
Aspect: cellular component
Evidence codes: IBA biological aspect of ancestor; IEA electronic annotation

Genes annotated directly (2):
- TNNT2: part of, IEA
- TNNC1: part of, IBA

GO term: cardiac Troponin complex
A complex of accessory proteins (cardiac troponin T, cardiac troponin I and cardiac troponin C) found associated with actin in cardiac muscle thin filaments; involved in calcium regulation important for muscle contraction.
Identifier: GO:1990584
Parent terms: is a troponin complex
